bicarbonate channel activity
Caenorhabditis elegans, Gene Ontology annotations

Enables the energy-independent facilitated diffusion of bicarbonate through a transmembrane aqueous pore or channel.

Identifier: GO:0160133
Synonyms: hydrogencarbonate channel activity
Parent terms: is a bicarbonate transmembrane transporter activity; is a channel activity
Aspect: molecular function
Evidence codes: ISS sequence or structural similarity

Genes annotated directly (1):
- best-1 (Bestrophin homolog 1): enables, ISS
